microRNA set: Fam105a
Species: Mus musculus
Database: miEAA, miRTarBase mature

microRNAs (1):
- mmu-miR-155-5p
